Organism: Mus musculus
Source: SMPDB, Enrichment Map gene sets
Note: members projected from human orthologs

Genes (1):
- Pde4d (phosphodiesterase 4D, cAMP specific)

Pathway: Dipyridamole (Antiplatelet) Action Pathway
Identifier: SMP0000264
